Organism: Homo sapiens
Source: Harmonizome dataset COSMIC Cell Line Gene Mutation Profiles
Set type: cell line
Association: gene-cell line associations by mutation of gene in cell line
Measurement: gene mutation by data aggregation

Genes (328):
ZNF236, TRIM15, BAZ2B, E2F2, CDH23, IGF2BP1, MCM9, CGN, FGF10, TEX2, CD40LG, KMT2D, SCNN1D, MOGAT2, PCDH15, FRG2C, TFAP2D, SLC4A2, ZNF280A, TSC22D4, SPEN, INF2, SIX2, CEP85L, OR14J1,
NEFL, OR8B4, MAGEB10, UBR7, DCHS2, SETBP1, KCNAB1, ILF3, PASK, PDIA2, SERPINA5, FAAH2, ZNF212, TAGLN2, SLC35C1, SLC19A2, POGLUT2, NUP133, GSN, MAP2, ZNF251, NCAPD3, TONSL, DOCK7, ANKAR,
OR6N2, POSTN, HAVCR2, SLC34A2, BCOR, ZNF543, RASSF2, ZNF438, CNTN5, SYMPK, CCDC15, EPHB4, CTNNA1, DDX24, ENGASE, APOL3, ARHGAP23, ODAD2, NTMT2, HSPG2, PGAP3, CHD2, CWC27, GAK, TSEN54,
GRIP1, NPM3, AP3M1, TAS2R9, APCDD1, TMEFF2, FYTTD1, ACTN1, MON1B, CXCR4, GUCY2C, PGRMC2, RTL4, UBQLN4, LRRIQ1, DGKB, ADGRF5, ZNF470, PATJ, PDE3A, TRIP11, GTSF1, TNR, RELCH, MBNL1,
NCF2, ZMIZ1, FPR3, CPAMD8, CDKL5, CDC25C, OR5W2, PRB1, KSR2, AHNAK2, SIGLEC16, CD1C, DOP1B, CFAP46, PLCB2, MIOS, HSD17B7, TNS4, CD1D, KIAA1671, PCDHB11, CYP4A11, CELA2B, MCOLN2, TMTC4,
AK7, DNAH10, NID1, BDKRB2, COLGALT2, MGAT3, MUC4, WDPCP, TAX1BP1, COL11A1, TMEM63B, QPCTL, LCP1, CACNA1B, GYPC, MEF2D, ORC1, TP53, PLEKHB2, SMARCA4, ZDHHC16, DNAI3, OR56A1, ADGRF3, TRIM49C,
DNAJC13, GRIN2B, LRRK2, GREB1L, CCDC117, ZNF816, ADAMTSL2, ELF2, AUNIP, HIVEP1, MTOR, RAG1, CDH6, STXBP4, NOX4, CPE, TNFRSF11A, OLFM4, IKZF2, SOX4, AMD1, MUC12, EFHC1, AQR, RYR2,
PLD5, PJA1, KPRP, SHROOM3, KRTAP3-1, ATP13A3, CMAHP, ATF7, WTIP, TAAR6, KRTAP5-1, TNP2, TRPM6, OR5M9, ENO4, INTS6, TNFAIP6, PPP1R13B, MSH2, POM121L2, CEP164, SPHKAP, CCDC57, TNS1, ATP7A,
KIF18B, STK36, ANKS1A, CRYGS, TDP1, AADACL4, EYS, NAGK, ABCC9, LRP2, WNK2, ZNF850, ABCG4, FCN1, ZP1, ADGRG4, SLC7A3, LRP1B, TNNI1, FAM86B1, LGI3, ROCK1, RIMS2, ALDH3B2, LGALS3BP,
LDB3, TCHH, OTOA, ZNF880, PDE4D, HRNR, DSCAM, SLC16A6, SUPT6H, GRID2, NEB, UGT2B11, TTN, KRTAP16-1, PICALM, CRISP2, PRMT6, PF4, ENAH, OR9G4, RET, PKM, GLI2, LONP1, TAF5L,
REEP3, CRADD, UBAC2, TAF4B, RTN1, NRG3, ANKRD30B, KCNH2, GPR50, CSPP1, FAT2, APTX, XPO4, SDC3, GOPC, CPSF1, KRTAP9-2, ARHGEF4, SLC37A4, SIK3, FCGBP, EML4, BRDT, PTGS2, IFT43,
CKAP5, BAZ1B, IGSF3, XPOT, RAP1B, NDST2, MROH2A, ABI2, PPIH, TAS1R1, ZNF558, CPNE1, WDR26, HMHB1, SPTA1, U2AF1, ERLIN2, PKD1L1, AOC2, CEMIP2, SULT1A2, NARS2, BAIAP2L2, FCMR, NLRP8,
UNC5C, ADAMTS8, KCNA4, KLHL6, PVALB, RANBP2, PRNP, DPPA4, DLGAP5, CDK7, ATPAF2, ELOA3DP, NKX2-6, CCL11, MED24, CELSR2, STK11IP, TAS2R8, HSPD1, UNC45B, FDX1, CHML, OR5A2, PLK3, NPC1,
ENTPD4, C2CD2, KRT37

Set: NCI-H522
